# SPIC (Spi-C transcription factor)

Organism: Homo sapiens
Source: ChEA3 tissue library, hematopoietic
Content: genes co-expressed with the factor in samples of this tissue

Co-expressed genes (300):
FABP3, TMIGD3, FOLR2, C1QC, CD5L, C1QB, CCL18, GPX3, TMEM37, TIMD4, VCAM1, HMOX1, C1QA, KB-226F1.5, FTL, LGMN, PKD2L1, VSIG4, SELENOP, CCL13, FAM167B, SIGLEC7, RP3-369A17.2, CETP, CXCR2P1,
DNASE2B, GFRA2, MS4A7, SLCO2B1, SYNDIG1, MS4A4A, IGHV1OR16-4, CTSB, CCDC89, CD68, PLTP, LIPA, RNASE1, ACSM5, FCGRT, CBR1, AP2S1, APOC1, GPBAR1, IFI27, POLR2E, BLVRA, GET3, FABP5, LGALS9,
AIF1, ECH1, VAMP5, GPX4, SLC25A6, BLVRB, TRAV35, LILRB5, SMPDL3A, SH3GL2, UBE2L6, NPC2, MMP19, PSMB10, TIMM13, PMVK, MT1X, ADRM1, LAMTOR1, IGLJ3, SERF2, PDE6G, MIF, SLAMF8, COPE,
NR1H3, UQCR10, IGSF6, POLR2L, GIMAP5, UCP2, CLEC4G, C19orf53, SF3B4, DYNLL1, ELOB, IGLL1, IGKV1-33, TRAPPC1, COX6A1, RPL7L1P7, LYPLA2, A2M, GLUL, APRT, CPVL, SLC40A1, TRAV39, SF3B5, NDUFAF3,
PSMB3, URM1, CXCL12, CHCHD2, RPS26, NAA38, ATP5MC2, SELENOH, GATA1, AAMP, NPL, RPL36, EEF1D, NAPA, MRPL38, BANF1, RP11-977G19.10, PRR13, VAMP8, RAMP3, MRPL24, NHP2, TALDO1, DRAP1, SIGLEC9,
ANAPC11, UBE2C, PRMT1, MS4A6A, UQCRC1, STRA13, C1orf162, PHB1, BEX3, PEBP1, UQCR11, SELENOW, NDUFB11, AP2M1, METTL27, IGHJ5, RPL18A, PHPT1, NANS, MDH2, LMAN2, GABARAP, PRPF31, RAD23A, NDUFA13,
NDUFB2, SERPINA5, C2, PPP1CA, CMKLR1, MAF, IGLV3-1, GNPDA1, CHID1, DAD1, BLOC1S5-TXNDC5, MRPL57, SLC7A8, PEPD, MT1E, MCRS1, OST4, ABI3, PRDX5, CDO1, ADAP2, ARPC1B, RPS15, CSTB, TXN2,
ABRACL, PSMA7, CUTA, ATP6V1F, PCLAF, EDF1, SLC29A1, GSTP1, LY96, SEC61B, COA3, TECR, RPL36AL, IGLV3-24, NOSIP, BATF2, ARL2, BST2, TIMM17B, TRMT112, TMEM141, ACP2, IGHJ4, FIBP, BLOC1S1,
ELOVL1, IGLV1-40, RPS19, HCLS1, NDUFA11, COX8A, FAU, FOXR1, ECHS1, COX4I1, IGKV2-29, UBXN1, BCAP31, RPLP1, MCOLN1, TK1, LAP3, HBA1, NOP10, NDUFS8, IGKV3-20, MEA1, HBQ1, NDUFB7, BAK1,
RPS28, TREX1, MOSPD3, PES1, COX5B, IGHA2, R3HCC1, NFE2, SSNA1, PQBP1, OAZ1, DDT, WDR83OS, NDUFC2-KCTD14, TUFM, ROMO1, TWF2, VPS28, SPATA45, LAMTOR2, GIMAP4, COMT, SOD1, RP11-599B13.6, RPL35,
SDHD, NINJ1, ADISSP, RP11-265D19.8, PPP2R1A, HINT1, NDUFB8, POP7, GU182338.2, MT1G, TMT1B, TRBV1, CSNK2B, IGLC2, TMEM14C, CCDC124, IGKV1-39, ETFB, SMIM30, ZDHHC12, DOK1, DCTPP1, NME2, COPS6, IGLJ2,
MRPS24, DNPH1, RP11-81A22.5, PSMD8, LAMTOR4, LSM7, RHOG, PSMC3, PYCARD, AGTRAP, TXN, H1-1, NECAP2, NUDT1, ATOX1, GPX1, IGHA1, PF4V1, HSD17B10, HMGN1P13, CRYBB1, FARSA, SCAMP2, SNRPA, ATP5MC1
